Set: Growth hormone deficiency
Species: Homo sapiens
Database: Enrichr library Rare Diseases AutoRIF ARCHS4 Predictions
Set type: genes associated with a disease
Resource: https://amp.pharm.mssm.edu/geneshot/

Genes (200):
ARHGEF10L, SERPINA5, USF2, CD68, VASP, PROC, SLC22A1, TYMP, TMEM63B, LILRB2, ERF, EHD1, DPYS, NECTIN2, ZSWIM8, TFE3, PLEKHO2, FBRS, MAT1A, TCIRG1, APOC1, CTSB, C4A, SLC15A3, HCK,
MOGS, MYO9B, TNS3, SIGLEC1, CLCN7, HPR, LILRB4, TRAF1, PLAUR, MGAT1, OSCAR, LRP1, FOSL2, LAMP1, F11, APOH, KHNYN, STK40, ACSL1, PRKCD, ASGR2, PXDC1, DHX58, AMPD3, ORM2,
CTSZ, RAB20, SIRPA, PLEKHO1, TNFAIP2, HPX, TTYH3, CPB2, ALB, C8A, ITIH4, MGRN1, LRP10, C2, GPR84, IL1RN, SEPTIN9, NAGLU, ANG, ARAP1, RAB7B, PLEKHM2, MMP19, SAA4, RELB,
ARHGEF11, TMEM127, UGT2B10, SDF4, IER3, RNF19B, ABCB4, ELL, PGAP6, TNIP1, GRAMD1A, TBC1D2B, SLC66A2, APOA5, APOC4-APOC2, TMBIM1, GJB1, SLC43A2, RXRA, SPSB1, NIPAL4, SLAMF7, H6PD, AFM, GAA,
SBNO2, AGT, SERPINA1, AGXT, GRN, LACTB, CFB, IGF2R, FTCD, C1RL, FURIN, MAN2B1, EMILIN2, DRAM1, N4BP1, ITIH1, MST1P2, F5, AMBP, ALDH4A1, CTSA, SLC2A6, ADH6, SERPIND1, NFKB2,
CYP27A1, HGD, ZC3H12A, CCR5, IL13RA1, LRG1, SQOR, PILRA, FGB, PRODH2, MVP, POR, METRNL, SOCS3, PSAP, FGL1, ATF5, PFKFB3, RP5-966M1.6, SERPINF2, EPOP, CHMP4B, C3, FAM20C, ZNF710,
ZNF865, AP5B1, SDS, TICAM1, BCL3, MST1, ADORA2A, FCGRT, ICAM1, SLC38A3, ABCD1, CD14, C1QC, ORM1, CTDSP1, NUCB1, HELZ2, RRBP1, VTN, TRIM25, IL27, SPHK1, TOM1, GNAI2, HGFAC,
CEBPB, MBL2, F2, C8B, ATRN, FGA, F7, CTSD, MMP9, C4B, PLG, TNFRSF1B, GRINA, MAPKAPK2, RAB35, SRC, ITIH3, GNS, ABTB2, ISY1-RAB43, DOT1L, HPN, NINJ1, OGFR, KNG1
